Gene set: 20096135-Table2
Species: Homo sapiens
Database: Harmonizome dataset GeneSigDB Published Gene Signatures
Study: PMID:20096135
Link: http://genesigdb.org/genesigdb/signaturedetail.jsp?signatureId=20096135-Table2
Set type: PubMedID
Association: gene-PubMedID associations by PubMedID of publication reporting gene signature
Measurement: association by data aggregation

Genes (71):
AADAC, ADAMTSL1, ADGRF5, ANGPTL1, ANOS1, CCL5, CCNA1, CCND2, CD36, CDH10, CNTNAP3, COL14A1, COL4A6, CPA3, CPE, DCLK1, EBF1, ENPP2, EREG, ESAM, F2R, FCRLA, FPR3, G0S2, GAP43,
GDF5, HMCN1, IRX3, ITGA7, ITGBL1, JAG1, KIT, KLF4, KLKB1, MATN2, MYOZ2, NGF, NME5, NPY1R, NRP2, PCDH17, PCDHB13, PCDHB5, PCOLCE2, PDE1A, PKNOX2, POSTN, PRKG1, PRSS35, PTHLH,
PTPRO, RELN, RGS5, RIPK4, RNF128, S100A4, SEMA3D, SERPINB2, SIX2, SLIT3, SORBS2, SPOCK3, ST6GAL2, TGFBR1, TNFRSF19, TNXB, TTN, UNC5C, VIPR1, ZEB2, ZIM2
